Organism: Homo sapiens
Source: Gene Ontology annotations
Aspect: biological process
Evidence codes: IEA electronic annotation; ISS sequence or structural similarity

Genes annotated directly (2):
- PTCH1 (patched 1): involved in, IEA
- SLC39A12 (solute carrier family 39 member 12): involved in, ISS

Further genes annotated to more specific terms (35):
BBS4, BCL10, BMP5, BMP7, CELSR1, COBL, DEAF1, DLC1, DVL2, FOLR1, FUZ, GRHL2, GRHL3, IFT122, KDM2B, LMO4, LRP2, MTHFD1, MTHFD1L, MTHFR, PAX2, PHACTR4, PLXNB2, PRICKLE1, RALA,
SCRIB, SEMA4C, SKI, STIL, TGFB1, TGFB2, TRAF6, TSC2, VANGL2, VASP

GO term: neural tube formation
The formation of a tube from the flat layer of ectodermal cells known as the neural plate. This will give rise to the central nervous system.
Identifier: GO:0001841
Synonyms: neural tube morphogenesis; neurulation
Parent terms: is a embryonic epithelial tube formation; part of neural tube development
Child terms with annotated genes: primary neural tube formation (35)
